GAD Gene-Disease Associations
Organism: Homo sapiens
Source: Harmonizome
Gene-disease associations curated from genetic association studies

SLC6A4 (fibromyalgia; hyperalgesia; hyperpathia; disease cluster belonging to disease group unknown (Genetic Association Database))
MTTP (apob-48; disease cluster belonging to disease group unknown (Genetic Association Database))
GLI3, SHH (anorectal malformations; disease cluster belonging to disease group unknown (Genetic Association Database))
CYP2C19, CYP2C9, CYP2D6 (fluoxetine pharmacokinetics; disease cluster belonging to disease group pharmacogenomic (Genetic Association Database))
SLC12A3 (gitelman syndrome; OMIM mapping confirmed by DO. [SN]. (Human Disease Ontology, DOID_0050450))
COL1A1, VDR (lumbar disc disease; disease cluster belonging to disease group aging (Genetic Association Database))
GCDH (free glutarate excretion; disease cluster belonging to disease group other (Genetic Association Database))
CYP2C9 (irbesartan phamacokinetics; disease cluster belonging to disease group pharmacogenomic (Genetic Association Database))
NDP (norrie disease; Norrie disease (ND) is a rare X-linked genetic vitreoretinal condition characterized by abnormal retinal development with congenital blindness. Common associated manifestations include sensorineural hearing loss and developmental delay, intellectual disability and/or behavioral disorders. (Orphanet Rare Disease Ontology, Orphanet_649))
DRD2 (myoclonus dystonia; disease cluster belonging to disease group other (Genetic Association Database))
FABP2 (father-child incompatibility of gc; disease cluster belonging to disease group other (Genetic Association Database))
ACE, BDKRB2 (athletic performance; disease cluster belonging to disease group normalvariation (Genetic Association Database))
CYP2A6, CYP2C19, CYP2C9, CYP2D6 (nomal variation; disease cluster belonging to disease group normalvariation (Genetic Association Database))
NOS3 (angina, vasospastic; disease cluster belonging to disease group cardiovascular (Genetic Association Database))
CYP1A1 (echinococcosis;; A parasitic helminthiasis infectious disease that involves parasitic infection of humans and domestic animals caused by the larval stages of tapeworms of the genus Echinococcus in the liver, lungs, spleen, brain, heart and kidneys. (Human Disease Ontology, DOID_1496))
AR, IL1A, IL1RN (acne vulgaris; A chronic disorder of the pilosebaceous apparatus associated with an increase in sebum secretion. It is characterized by open comedones (blackheads), closed comedones (whiteheads), and pustular nodules. The cause is unknown, but heredity and age are predisposing factors. (Experimental Factor Ontology, EFO_0003894))
ATIC, SLC19A1, TYMS (methotrexate efficacy; disease cluster belonging to disease group pharmacogenomic (Genetic Association Database))
COMT, HTR2A, SERPINE1, SLC6A3, SLC6A4, TACR1 (fibromyalgia; A chronic disorder of unknown etiology characterized by pain, stiffness, and tenderness in the muscles of neck, shoulders, back, hips, arms, and legs. Other signs and symptoms include headaches, fatigue, sleep disturbances, and painful menstruation. (Experimental Factor Ontology, EFO_0005687))
CCR5 (encephalitis, tick-borne; meningoencephalitis; tick-borne encephalitis; disease cluster belonging to disease group infection (Genetic Association Database))
TLR4 (shortened gestation; disease cluster belonging to disease group reproduction (Genetic Association Database))
ACE (elevated ace; disease cluster belonging to disease group metabolic (Genetic Association Database))
HLA-DRB1, TNF (lichen planus; A lichen disease that is located_in skin, located_in tongue or located_in oral mucosa, which presents itself in the form of papules, lesions or rashes. The cause is not known. (Human Disease Ontology, DOID_9201))
COMT (obsessive compusive diorder; disease cluster belonging to disease group psych (Genetic Association Database))
MBL2 (vulvar vestibulitis)
ABCB1 (simvastatin; A fatty acid ester comprising a dihydroxyheptanoic acid unit condensed into a lactone; a partially reduced naphthalene structure; and a 2,2-dimethylbutyric acyl substituent at C17. It is used as a cholesterol-lowering and anti-cardiovascular disease drug. (Chemical Entities of Biological Interest Ontology, CHEBI_9150))
RHO, RLBP1 (retinitis punctata albescens; A fundus dystrophy that is characterized by discrete uniform white dots over the entire fundus with greatest density in the midperiphery and no macular involvement. (Human Disease Ontology, DOID_11105))
HLA-DQB1, IL10 (schistosomiasis mansoni)
F13A1, F2, F5, FGA, MTHFR (patent foramen ovale)
FMR1 (ataxia; fragile x syndrome; fragile x syndromes; disease cluster belonging to disease group unknown (Genetic Association Database))
DRD2 (reduced energy expenditure; decrease in the number of calories used per unit time or increase in weight gain for a given amount of food eaten (Mammalian Phenotype Ontology, MP_0004890))
